Organism: Homo sapiens
Source: DisGeNET, all sources
Class: Neoplastic Process

Score below 0.1, mostly text-mined (8):
ERBB2 TP53 BCL2 EGFR MMP11 NME1 VEGFA TLR7

Disease: In situ cancer
UMLS: C0851135
